GO term: RNA uridylyltransferase activity
Species: Canis lupus familiaris
Database: Gene Ontology annotations
Description: Catalysis of the reaction: UTP + RNA(n) = diphosphate + RNA(n+1).
Identifier: GO:0050265
Synonyms: poly(U) polymerase activity; polynucleotide uridylyltransferase activity; UTP:RNA uridylyltransferase activity
Parent terms: is a uridylyltransferase activity; is a catalytic activity, acting on RNA
Aspect: molecular function
Evidence codes: IBA biological aspect of ancestor; IEA electronic annotation

Genes annotated directly (3):
- TUT1 (terminal uridylyl transferase 1, U6 snRNA-specific): enables, IEA; IBA
- TUT4 (terminal uridylyl transferase 4): enables, IEA; IBA
- TUT7 (terminal uridylyl transferase 7): enables, IEA
